Efnb2 (ephrin B2)
Mus musculus, TFLink, small-scale evidence

Targets (1):
- Cd3d (CD3 antigen, delta polypeptide): inferred by curator [TRRUST]; PMID 12324448, 29087512
